Adventitious_root
Homo sapiens, Enrichr library Jensen TISSUES

Set type: genes or proteins expressed in a tissue or cell type
Resource: http://tissues.jensenlab.org/

Genes (17):
- LTN1 (listerin E3 ubiquitin protein ligase 1)
- HMOX1 (heme oxygenase 1)
- RBL2 (RB transcriptional corepressor like 2)
- NAA20 (N-alpha-acetyltransferase 20, NatB catalytic subunit)
- MAT1A (methionine adenosyltransferase 1A)
- HBS1L (HBS1 like translational GTPase)
- TRIT1 (tRNA isopentenyltransferase 1)
- ADH5 (alcohol dehydrogenase 5 (class III), chi polypeptide)
- LARS1 (leucyl-tRNA synthetase 1)
- TNFRSF10B (TNF receptor superfamily member 10b)
- APEX1 (apurinic/apyrimidinic endodeoxyribonuclease 1)
- RTL5 (retrotransposon Gag like 5)
- TTC1 (tetratricopeptide repeat domain 1)
- ABT1 (activator of basal transcription 1)
- APC2 (APC regulator of Wnt signaling pathway 2)
- RIC1 (RIC1 partner of RAB6A GEF complex)
- MT-TQ (mitochondrially encoded tRNA glutamine)
